Vancomycin intermediate staphylococcus aureus infection
Homo sapiens, DisGeNET, all sources

UMLS: C1318881
Class: Disease or Syndrome

Score below 0.1, mostly text-mined (16):
MAVS, PLAAT4, SLC9A6, RIGI, ROBO3, TERT, TRAF2, TRAF3, TRAF6, RACK1, FKBP8, SUMF2, CMPK1, GPATCH3, CHID1, DHX58
